Organism: Candidozyma auris
Source: Gene Ontology annotations
Aspect: biological process
Evidence codes: IEA electronic annotation

Genes annotated directly (2):
- CJI97_001370: acts upstream of or within, IEA
- CJI97_003055: acts upstream of or within, IEA

GO term: double-strand break repair via nonhomologous end joining
The repair of a double-strand break in DNA in which the two broken ends are rejoined with little or no sequence complementarity. Information at the DNA ends may be lost due to the modification of broken DNA ends. This term covers instances of separate pathways, called classical (or canonical) and alternative nonhomologous end joining (C-NHEJ and A-NHEJ). These in turn may further branch into sub-pathways, but evidence is still unclear.
Identifier: GO:0006303
Synonyms: NHEJ
Parent terms: is a double-strand break repair
